common myeloid progenitor cell proliferation
Rattus norvegicus, Gene Ontology annotations

The multiplication or reproduction of common myeloid progenitor cells, resulting in the expansion of a cell population. A common myeloid progenitor cell is a progenitor cell committed to the myeloid lineage.

Identifier: GO:0035726
Parent terms: is a cell population proliferation
Aspect: biological process
Evidence codes: IEA electronic annotation; ISO sequence orthology; ISS sequence or structural similarity

Genes annotated directly (5):
- Nr4a3 (nuclear receptor subfamily 4, group A, member 3): involved in, ISS; ISO
- Flt3 (Fms related receptor tyrosine kinase 3): involved in, ISO
- Gstp1 (glutathione S-transferase pi 1): involved in, ISS; ISO
- Ceacam1 (CEA cell adhesion molecule 1): involved in, ISS; ISO
- Bap1 (BRCA1 associated deubiquitinase 1): involved in, IEA; ISO

Genes annotated directly: acts upstream of or within, ISO (7):
Brpf1, Mir125b2, Samd9l, Uncx, Fbxo4, Mir125b1, Lipa
